# mitochondrial L-ornithine transmembrane transport

Organism: Sus scrofa
Source: Gene Ontology annotations
Aspect: biological process
Evidence codes: IBA biological aspect of ancestor

The process in which L-ornithine is transported across a mitochondrial membrane, into or out of the mitochondrion.

Genes annotated directly (1):
- SLC25A15 (solute carrier family 25 member 15): involved in, IBA

Identifier: GO:1990575
Parent terms: is a L-ornithine transmembrane transport; is a mitochondrial transmembrane transport
